Response to cAMP (GO:0051591)
Homo sapiens, Enrichr library GO Biological Process 2026

Set type: genes annotated to a Gene Ontology biological process
Resource: http://www.geneontology.org/

Genes (41):
- AANAT (aralkylamine N-acetyltransferase)
- AHR (aryl hydrocarbon receptor)
- AKAP6 (A-kinase anchoring protein 6)
- AKAP7 (A-kinase anchoring protein 7)
- AKAP9 (A-kinase anchoring protein 9)
- AQP1 (aquaporin 1 (Colton blood group))
- AQP8 (aquaporin 8)
- AQP9 (aquaporin 9)
- CFTR (CF transmembrane conductance regulator)
- CITED1 (Cbp/p300 interacting transactivator with ED-rich tail 1)
- CRHBP (corticotropin releasing hormone binding protein)
- CRTC1 (CREB regulated transcription coactivator 1)
- CRTC2 (CREB regulated transcription coactivator 2)
- CRTC3 (CREB regulated transcription coactivator 3)
- DGKQ (diacylglycerol kinase theta)
- DMTN (dematin actin binding protein)
- DUOX1 (dual oxidase 1)
- DUOX2 (dual oxidase 2)
- HCN1 (hyperpolarization activated cyclic nucleotide gated potassium channel 1)
- HCN2 (hyperpolarization activated cyclic nucleotide gated potassium and sodium channel 2)
- HCN3 (hyperpolarization activated cyclic nucleotide gated potassium channel 3)
- HCN4 (hyperpolarization activated cyclic nucleotide gated potassium channel 4)
- IGFBP5 (insulin like growth factor binding protein 5)
- INPP5K (inositol polyphosphate-5-phosphatase K)
- KCNE1 (potassium voltage-gated channel subfamily E regulatory subunit 1)
- KCNQ1 (potassium voltage-gated channel subfamily Q member 1)
- NDUFS4 (NADH:ubiquinone oxidoreductase subunit S4)
- PDE2A (phosphodiesterase 2A)
- PDE4D (phosphodiesterase 4D)
- PKD2 (polycystin 2, transient receptor potential cation channel)
- RAP1A (RAP1A, member of RAS oncogene family)
- RAP1B (RAP1B, member of RAS oncogene family)
- RAPGEF1 (Rap guanine nucleotide exchange factor 1)
- RAPGEF2 (Rap guanine nucleotide exchange factor 2)
- RAPGEF3 (Rap guanine nucleotide exchange factor 3)
- SLC26A3 (solute carrier family 26 member 3)
- SLC26A6 (solute carrier family 26 member 6)
- SLC5A5 (solute carrier family 5 member 5)
- VGF (VGF nerve growth factor inducible)
- WT1 (WT1 transcription factor)
- ZFP36L1 (ZFP36 like 1 zinc finger CCCH-type)
